Organism: Canis lupus familiaris
Source: Gene Ontology annotations
Aspect: cellular component
Evidence codes: IBA biological aspect of ancestor; IEA electronic annotation

Genes annotated directly (1):
- SEPTIN7: part of, IEA; IBA

Genes annotated directly: part of, IEA (7):
- SEPTIN11
- SEPTIN3
- SEPTIN4
- SEPTIN5
- SEPTIN6
- SEPTIN8
- SEPTIN9

Genes annotated directly: part of, IBA; IEA (5):
SEPTIN10, LOC119868838, SEPTIN14, SEPTIN1, SEPTIN12

GO term: septin complex
A protein complex containing septins. Typically, these complexes contain multiple septins and are oligomeric.
Identifier: GO:0031105
Parent terms: is a protein-containing complex; part of cell cortex; part of septin cytoskeleton
